# abnormal seizure response to inducing agent

Organism: Mus musculus (genes given as human orthologs)
Source: Harmonizome dataset MPO Gene-Phenotype Associations
Set type: phenotype
Association: gene-phenotype associations from phenotyping studies of knockout mice
Measurement: association by various assays depending on phenotype

anomaly in the seizure activity response to an agent that normally can induce uncontrolled electrical activity in the brain, producing a physical convulsion and/or minor change in physical behavior (Mammalian Phenotype Ontology, MP_0009357)

Genes (148):
- CNTN5 (contactin 5)
- SCN2B (sodium voltage-gated channel beta subunit 2)
- PLAUR (plasminogen activator, urokinase receptor)
- KCNJ6 (potassium inwardly rectifying channel subfamily J member 6)
- HTR1A (5-hydroxytryptamine receptor 1A)
- GABRA1 (gamma-aminobutyric acid type A receptor subunit alpha1)
- CNR1 (cannabinoid receptor 1)
- GDI1 (GDP dissociation inhibitor 1)
- CACNA2D2 (calcium voltage-gated channel auxiliary subunit alpha2delta 2)
- KCNQ2 (potassium voltage-gated channel subfamily Q member 2)
- SHANK3 (SH3 and multiple ankyrin repeat domains 3)
- OPRD1 (opioid receptor delta 1)
- CDK5R1 (cyclin dependent kinase 5 regulatory subunit 1)
- FOSB (FosB proto-oncogene, AP-1 transcription factor subunit)
- ATP1A3 (ATPase Na+/K+ transporting subunit alpha 3)
- GFRA2 (GDNF family receptor alpha 2)
- PCMT1 (protein-L-isoaspartate (D-aspartate) O-methyltransferase)
- THRB (thyroid hormone receptor beta)
- TYRO3 (TYRO3 protein tyrosine kinase)
- SLC9A6 (solute carrier family 9 member A6)
- HEXB (hexosaminidase subunit beta)
- ADGRV1 (adhesion G protein-coupled receptor V1)
- SLC4A3 (solute carrier family 4 member 3)
- GABBR1 (gamma-aminobutyric acid type B receptor subunit 1)
- PDE8A (phosphodiesterase 8A)
- FMR1 (fragile X messenger ribonucleoprotein 1)
- HRH2 (histamine receptor H2)
- CA7 (carbonic anhydrase 7)
- RYR2 (ryanodine receptor 2)
- KCNA1 (potassium voltage-gated channel subfamily A member 1)
- FZD9 (frizzled class receptor 9)
- HTR7 (5-hydroxytryptamine receptor 7)
- PRICKLE1 (prickle planar cell polarity protein 1)
- JUN (Jun proto-oncogene, AP-1 transcription factor subunit)
- BHLHE40 (basic helix-loop-helix family member e40)
- FGF14 (fibroblast growth factor 14)
- SCN1A (sodium voltage-gated channel alpha subunit 1)
- GRM5 (glutamate metabotropic receptor 5)
- AKT3 (AKT serine/threonine kinase 3)
- GRIA3 (glutamate ionotropic receptor AMPA type subunit 3)
- GABRG2 (gamma-aminobutyric acid type A receptor subunit gamma2)
- AP3M2 (adaptor related protein complex 3 subunit mu 2)
- CNTNAP2 (contactin associated protein 2)
- GAL (galanin and GMAP prepropeptide)
- TRIM3 (tripartite motif containing 3)
- DNM1 (dynamin 1)
- EFHC1 (EF-hand domain containing 1)
- KCNA2 (potassium voltage-gated channel subfamily A member 2)
- FAIM2 (Fas apoptotic inhibitory molecule 2)
- PANX1 (pannexin 1)
- MBP (myelin basic protein)
- AVPR1B (arginine vasopressin receptor 1B)
- PTGS2 (prostaglandin-endoperoxide synthase 2)
- SLC1A3 (solute carrier family 1 member 3)
- MAPT (microtubule associated protein tau)
- AMPH (amphiphysin)
- DRD2 (dopamine receptor D2)
- CHRNA4 (cholinergic receptor nicotinic alpha 4 subunit)
- CHRNA5 (cholinergic receptor nicotinic alpha 5 subunit)
- PLCB1 (phospholipase C beta 1)
- SEZ6 (seizure related 6 homolog)
- SYN1 (synapsin I)
- SLC1A2 (solute carrier family 1 member 2)
- PLCL1 (phospholipase C like 1 (inactive))
- CHRNB4 (cholinergic receptor nicotinic beta 4 subunit)
- PPP1R9B (protein phosphatase 1 regulatory subunit 9B)
- SCN1B (sodium voltage-gated channel beta subunit 1)
- HTR2C (5-hydroxytryptamine receptor 2C)
- LGI1 (leucine rich glioma inactivated 1)
- TRPC5 (transient receptor potential cation channel subfamily C member 5)
- NDUFS4 (NADH:ubiquinone oxidoreductase subunit S4)
- HCN2 (hyperpolarization activated cyclic nucleotide gated potassium and sodium channel 2)
- SCN9A (sodium voltage-gated channel alpha subunit 9)
- PAH (phenylalanine hydroxylase)
- NPY2R (neuropeptide Y receptor Y2)
- KCNQ3 (potassium voltage-gated channel subfamily Q member 3)
- GRIA4 (glutamate ionotropic receptor AMPA type subunit 4)
- SLC6A11 (solute carrier family 6 member 11)
- IMPA1 (inositol monophosphatase 1)
- PDYN (prodynorphin)
- HDAC4 (histone deacetylase 4)
- MT3 (metallothionein 3)
- UBE3A (ubiquitin protein ligase E3A)
- GFAP (glial fibrillary acidic protein)
- FYN (FYN proto-oncogene, Src family tyrosine kinase)
- STAM (signal transducing adaptor molecule)
- CHRNA7 (cholinergic receptor nicotinic alpha 7 subunit)
- GRIN2A (glutamate ionotropic receptor NMDA type subunit 2A)
- CKB (creatine kinase B)
- LHX6 (LIM homeobox 6)
- SLC10A4 (solute carrier family 10 member 4)
- MECP2 (methyl-CpG binding protein 2)
- PTPRO (protein tyrosine phosphatase receptor type O)
- GRIK2 (glutamate ionotropic receptor kainate type subunit 2)
- GNG3 (G protein subunit gamma 3)
- CDKL5 (cyclin dependent kinase like 5)
- PRICKLE2 (prickle planar cell polarity protein 2)
- FGF22 (fibroblast growth factor 22)
- MC2R (melanocortin 2 receptor)
- HCRTR1 (hypocretin receptor 1)
- SCN8A (sodium voltage-gated channel alpha subunit 8)
- CREM (cAMP responsive element modulator)
- SLC17A5 (solute carrier family 17 member 5)
- GLRA1 (glycine receptor alpha 1)
- MAPK10 (mitogen-activated protein kinase 10)
- SYNGAP1 (synaptic Ras GTPase activating protein 1)
- TECTA (tectorin alpha)
- ADAMTS4 (ADAM metallopeptidase with thrombospondin type 1 motif 4)
- GRM7 (glutamate metabotropic receptor 7)
- GLRA3 (glycine receptor alpha 3)
- CNTN2 (contactin 2)
- GRIN1 (glutamate ionotropic receptor NMDA type subunit 1)
- CELF4 (CUGBP Elav-like family member 4)
- SLC12A6 (solute carrier family 12 member 6)
- CIT (citron rho-interacting serine/threonine kinase)
- KLK8 (kallikrein related peptidase 8)
- TPP1 (tripeptidyl peptidase 1)
- NRP2 (neuropilin 2)
- NOS3 (nitric oxide synthase 3)
- BSN (bassoon presynaptic cytomatrix protein)
- KCNK2 (potassium two pore domain channel subfamily K member 2)
- NR4A3 (nuclear receptor subfamily 4 group A member 3)
- NPY (neuropeptide Y)
- CLCN3 (Cl-/H+ antiporter 3)
- KCNH3 (potassium voltage-gated channel subfamily H member 3)
- APOE (apolipoprotein E)
- ARX (aristaless related homeobox)
- P2RX6 (purinergic receptor P2X 6)
- AIFM1 (apoptosis inducing factor mitochondria associated 1)
- FGF7 (fibroblast growth factor 7)
- FCGR2B (Fc gamma receptor IIb)
- PLP1 (proteolipid protein 1)
- NEUROD2 (neuronal differentiation 2)
- SLC18A3 (solute carrier family 18 member A3)
- SLC4A10 (solute carrier family 4 member 10)
- HTR4 (5-hydroxytryptamine receptor 4)
- SZT2 (SZT2 subunit of KICSTOR complex)
- AKAP5 (A-kinase anchoring protein 5)
- GRIK5 (glutamate ionotropic receptor kainate type subunit 5)
- NOS1 (nitric oxide synthase 1)
- KCNC2 (potassium voltage-gated channel subfamily C member 2)
- CACNA1G (calcium voltage-gated channel subunit alpha1 G)
- SERPINE2 (serpin family E member 2)
- NOS2 (nitric oxide synthase 2)
- CLN3 (CLN3 lysosomal/endosomal transmembrane protein, battenin)
- USF1 (upstream transcription factor 1)
- SLC12A5 (solute carrier family 12 member 5)
- SLC7A8 (solute carrier family 7 member 8)

Link: http://www.informatics.jax.org/searches/Phat.cgi?id=MP:0009357
